positive regulation of interferon-beta production (GO:0032728)
Homo sapiens, miEAA, GO Annotations indirect mature

microRNAs (664):
hsa-let-7a-5p hsa-let-7b-5p hsa-let-7c-3p hsa-let-7c-5p hsa-let-7d-5p hsa-let-7e-5p hsa-let-7f-2-3p hsa-let-7f-5p hsa-let-7g-5p hsa-let-7i-5p hsa-miR-1-3p hsa-miR-101-3p hsa-miR-101-5p hsa-miR-105-5p hsa-miR-106a-3p hsa-miR-106a-5p hsa-miR-106b-5p hsa-miR-10a-5p hsa-miR-10b-5p hsa-miR-1178-5p hsa-miR-1182 hsa-miR-1183 hsa-miR-1185-1-3p hsa-miR-1185-2-3p hsa-miR-1185-5p
hsa-miR-1199-5p hsa-miR-1203 hsa-miR-122-5p hsa-miR-1224-3p hsa-miR-1224-5p hsa-miR-1226-3p hsa-miR-1227-3p hsa-miR-1228-3p hsa-miR-1233-5p hsa-miR-1234-3p hsa-miR-124-3p hsa-miR-1244 hsa-miR-1249-5p hsa-miR-1251-3p hsa-miR-1253 hsa-miR-1257 hsa-miR-125a-3p hsa-miR-1260a hsa-miR-1260b hsa-miR-1270 hsa-miR-1273h-5p hsa-miR-1277-5p hsa-miR-1278 hsa-miR-1281 hsa-miR-1285-3p
hsa-miR-1289 hsa-miR-129-5p hsa-miR-1297 hsa-miR-1299 hsa-miR-1303 hsa-miR-1304-3p hsa-miR-1304-5p hsa-miR-1306-5p hsa-miR-1307-3p hsa-miR-130a-3p hsa-miR-130b-3p hsa-miR-130b-5p hsa-miR-132-3p hsa-miR-1323 hsa-miR-1324 hsa-miR-1343-3p hsa-miR-1343-5p hsa-miR-136-3p hsa-miR-137-3p hsa-miR-138-2-3p hsa-miR-139-5p hsa-miR-140-5p hsa-miR-141-3p hsa-miR-141-5p hsa-miR-142-3p
hsa-miR-143-3p hsa-miR-143-5p hsa-miR-1468-3p hsa-miR-146a-3p hsa-miR-146a-5p hsa-miR-146b-3p hsa-miR-146b-5p hsa-miR-148a-3p hsa-miR-148a-5p hsa-miR-148b-3p hsa-miR-149-3p hsa-miR-149-5p hsa-miR-150-5p hsa-miR-152-3p hsa-miR-154-5p hsa-miR-155-5p hsa-miR-15a-5p hsa-miR-15b-5p hsa-miR-16-5p hsa-miR-17-5p hsa-miR-181a-5p hsa-miR-181b-2-3p hsa-miR-181b-5p hsa-miR-181c-5p hsa-miR-181d-5p
hsa-miR-182-5p hsa-miR-183-5p hsa-miR-185-3p hsa-miR-185-5p hsa-miR-186-3p hsa-miR-186-5p hsa-miR-188-3p hsa-miR-18a-3p hsa-miR-190a-3p hsa-miR-1910-5p hsa-miR-1915-5p hsa-miR-192-3p hsa-miR-192-5p hsa-miR-193a-3p hsa-miR-193a-5p hsa-miR-193b-3p hsa-miR-193b-5p hsa-miR-195-5p hsa-miR-197-3p hsa-miR-198 hsa-miR-199a-5p hsa-miR-199b-5p hsa-miR-19a-3p hsa-miR-19b-3p hsa-miR-200a-3p
hsa-miR-200b-3p hsa-miR-200c-3p hsa-miR-200c-5p hsa-miR-202-5p hsa-miR-203a-3p hsa-miR-204-5p hsa-miR-206 hsa-miR-20a-5p hsa-miR-20b-3p hsa-miR-20b-5p hsa-miR-21-5p hsa-miR-2114-3p hsa-miR-2115-3p hsa-miR-214-3p hsa-miR-215-5p hsa-miR-216a-5p hsa-miR-216b-3p hsa-miR-218-5p hsa-miR-219a-2-3p hsa-miR-219b-3p hsa-miR-22-3p hsa-miR-221-3p hsa-miR-221-5p hsa-miR-222-3p hsa-miR-223-3p
hsa-miR-224-5p hsa-miR-23a-3p hsa-miR-23a-5p hsa-miR-23b-5p hsa-miR-24-3p hsa-miR-2467-5p hsa-miR-25-3p hsa-miR-26a-5p hsa-miR-26b-5p hsa-miR-296-3p hsa-miR-29a-3p hsa-miR-29b-3p hsa-miR-29c-3p hsa-miR-301a-3p hsa-miR-301a-5p hsa-miR-301b-3p hsa-miR-301b-5p hsa-miR-302a-3p hsa-miR-302b-3p hsa-miR-302c-3p hsa-miR-302d-3p hsa-miR-302e hsa-miR-3074-5p hsa-miR-30a-5p hsa-miR-30b-3p
hsa-miR-30b-5p hsa-miR-30c-1-3p hsa-miR-30c-2-3p hsa-miR-30c-5p hsa-miR-30d-5p hsa-miR-30e-5p hsa-miR-3115 hsa-miR-3121-5p hsa-miR-3125 hsa-miR-3127-3p hsa-miR-3128 hsa-miR-3133 hsa-miR-3135b hsa-miR-3136-3p hsa-miR-3153 hsa-miR-3156-3p hsa-miR-3163 hsa-miR-3173-5p hsa-miR-3174 hsa-miR-3183 hsa-miR-3187-3p hsa-miR-3187-5p hsa-miR-3189-5p hsa-miR-3191-5p hsa-miR-3198
hsa-miR-32-5p hsa-miR-320a-3p hsa-miR-324-3p hsa-miR-328-3p hsa-miR-331-3p hsa-miR-331-5p hsa-miR-335-5p hsa-miR-337-3p hsa-miR-342-3p hsa-miR-34a-5p hsa-miR-34c-5p hsa-miR-3529-3p hsa-miR-3605-5p hsa-miR-361-5p hsa-miR-3612 hsa-miR-3613-3p hsa-miR-3614-5p hsa-miR-3616-5p hsa-miR-3617-5p hsa-miR-362-5p hsa-miR-3620-3p hsa-miR-363-3p hsa-miR-3651 hsa-miR-3652 hsa-miR-3658
hsa-miR-365a-3p hsa-miR-365b-3p hsa-miR-3662 hsa-miR-3663-5p hsa-miR-3664-5p hsa-miR-3665 hsa-miR-3666 hsa-miR-367-3p hsa-miR-3670 hsa-miR-3671 hsa-miR-3674 hsa-miR-3679-5p hsa-miR-3689a-3p hsa-miR-3689b-3p hsa-miR-3689c hsa-miR-3689d hsa-miR-3690 hsa-miR-371a-5p hsa-miR-372-3p hsa-miR-373-3p hsa-miR-374a-3p hsa-miR-374a-5p hsa-miR-374c-5p hsa-miR-375-3p hsa-miR-378a-3p
hsa-miR-378a-5p hsa-miR-383-3p hsa-miR-383-5p hsa-miR-3915 hsa-miR-3916 hsa-miR-3919 hsa-miR-3921 hsa-miR-3929 hsa-miR-3934-5p hsa-miR-3940-5p hsa-miR-3943 hsa-miR-3973 hsa-miR-410-3p hsa-miR-421 hsa-miR-424-5p hsa-miR-425-5p hsa-miR-4251 hsa-miR-4252 hsa-miR-4254 hsa-miR-4257 hsa-miR-4262 hsa-miR-4272 hsa-miR-4274 hsa-miR-4279 hsa-miR-4282
hsa-miR-4284 hsa-miR-429 hsa-miR-4292 hsa-miR-4294 hsa-miR-4295 hsa-miR-4303 hsa-miR-4304 hsa-miR-4306 hsa-miR-4308 hsa-miR-4309 hsa-miR-431-5p hsa-miR-4325 hsa-miR-4329 hsa-miR-433-5p hsa-miR-4423-5p hsa-miR-4427 hsa-miR-4430 hsa-miR-4434 hsa-miR-4435 hsa-miR-4438 hsa-miR-4440 hsa-miR-4443 hsa-miR-4446-5p hsa-miR-4454 hsa-miR-4458
hsa-miR-4465 hsa-miR-4470 hsa-miR-4478 hsa-miR-4482-3p hsa-miR-4485-5p hsa-miR-4496 hsa-miR-449b-3p hsa-miR-4500 hsa-miR-4507 hsa-miR-4512 hsa-miR-4516 hsa-miR-452-5p hsa-miR-4524a-5p hsa-miR-4524b-5p hsa-miR-4531 hsa-miR-4534 hsa-miR-454-3p hsa-miR-455-5p hsa-miR-4635 hsa-miR-4638-5p hsa-miR-4640-3p hsa-miR-4641 hsa-miR-4644 hsa-miR-4653-5p hsa-miR-4659a-3p
hsa-miR-4659b-3p hsa-miR-4661-3p hsa-miR-4662a-5p hsa-miR-4670-3p hsa-miR-4671-3p hsa-miR-4676-5p hsa-miR-4677-3p hsa-miR-4678 hsa-miR-4679 hsa-miR-4680-3p hsa-miR-4683 hsa-miR-4684-5p hsa-miR-4689 hsa-miR-4694-3p hsa-miR-4695-5p hsa-miR-4698 hsa-miR-4699-3p hsa-miR-4701-5p hsa-miR-4703-3p hsa-miR-4708-5p hsa-miR-4714-3p hsa-miR-4714-5p hsa-miR-4716-5p hsa-miR-4723-3p hsa-miR-4724-5p
hsa-miR-4728-5p hsa-miR-4731-5p hsa-miR-4732-5p hsa-miR-4735-5p hsa-miR-4738-3p hsa-miR-4742-3p hsa-miR-4753-3p hsa-miR-4755-3p hsa-miR-4756-3p hsa-miR-4758-3p hsa-miR-4762-3p hsa-miR-4763-5p hsa-miR-4770 hsa-miR-4772-3p hsa-miR-4775 hsa-miR-4781-3p hsa-miR-4786-5p hsa-miR-4797-5p hsa-miR-483-5p hsa-miR-484 hsa-miR-485-5p hsa-miR-489-3p hsa-miR-495-3p hsa-miR-495-5p hsa-miR-497-3p
hsa-miR-497-5p hsa-miR-498-5p hsa-miR-4999-3p hsa-miR-499b-5p hsa-miR-500a-5p hsa-miR-500b-3p hsa-miR-500b-5p hsa-miR-501-5p hsa-miR-5011-5p hsa-miR-502-5p hsa-miR-503-5p hsa-miR-504-3p hsa-miR-504-5p hsa-miR-505-3p hsa-miR-505-5p hsa-miR-506-3p hsa-miR-5089-5p hsa-miR-5093 hsa-miR-512-3p hsa-miR-514a-5p hsa-miR-515-5p hsa-miR-516b-5p hsa-miR-5187-3p hsa-miR-5189-3p hsa-miR-5189-5p
hsa-miR-518c-5p hsa-miR-5192 hsa-miR-5193 hsa-miR-519a-3p hsa-miR-519b-3p hsa-miR-519c-3p hsa-miR-519d-3p hsa-miR-519d-5p hsa-miR-519e-5p hsa-miR-520a-3p hsa-miR-520b-3p hsa-miR-520c-3p hsa-miR-520d-3p hsa-miR-520e-3p hsa-miR-520g-3p hsa-miR-520h hsa-miR-526b-3p hsa-miR-526b-5p hsa-miR-532-3p hsa-miR-543 hsa-miR-545-3p hsa-miR-548a-3p hsa-miR-548a-5p hsa-miR-548aa hsa-miR-548ab
hsa-miR-548ac hsa-miR-548ad-5p hsa-miR-548ae-5p hsa-miR-548aj-5p hsa-miR-548ak hsa-miR-548am-5p hsa-miR-548ap-3p hsa-miR-548ap-5p hsa-miR-548aq-5p hsa-miR-548ar-3p hsa-miR-548ar-5p hsa-miR-548as-5p hsa-miR-548at-5p hsa-miR-548au-5p hsa-miR-548av-5p hsa-miR-548aw hsa-miR-548ay-5p hsa-miR-548az-3p hsa-miR-548b-5p hsa-miR-548bb-3p hsa-miR-548bb-5p hsa-miR-548c-5p hsa-miR-548d-3p hsa-miR-548d-5p hsa-miR-548e-3p
hsa-miR-548e-5p hsa-miR-548f-3p hsa-miR-548f-5p hsa-miR-548g-3p hsa-miR-548g-5p hsa-miR-548h-3p hsa-miR-548h-5p hsa-miR-548i hsa-miR-548j-5p hsa-miR-548k hsa-miR-548l hsa-miR-548n hsa-miR-548o-5p hsa-miR-548p hsa-miR-548s hsa-miR-548t-3p hsa-miR-548w hsa-miR-548x-5p hsa-miR-548y hsa-miR-548z hsa-miR-550a-3p hsa-miR-555 hsa-miR-556-5p hsa-miR-5571-5p hsa-miR-5582-3p
hsa-miR-5584-5p hsa-miR-5585-5p hsa-miR-5589-5p hsa-miR-559 hsa-miR-5590-5p hsa-miR-5680 hsa-miR-5688 hsa-miR-5693 hsa-miR-5695 hsa-miR-5698 hsa-miR-5699-5p hsa-miR-5703 hsa-miR-573 hsa-miR-575 hsa-miR-576-3p hsa-miR-582-5p hsa-miR-583 hsa-miR-586 hsa-miR-588 hsa-miR-590-3p hsa-miR-596 hsa-miR-600 hsa-miR-607 hsa-miR-6073 hsa-miR-6077
hsa-miR-6085 hsa-miR-6088 hsa-miR-610 hsa-miR-612 hsa-miR-6128 hsa-miR-613 hsa-miR-6131 hsa-miR-6134 hsa-miR-615-5p hsa-miR-619-5p hsa-miR-620 hsa-miR-624-3p hsa-miR-627-3p hsa-miR-629-3p hsa-miR-629-5p hsa-miR-630 hsa-miR-640 hsa-miR-641 hsa-miR-646 hsa-miR-6499-3p hsa-miR-650 hsa-miR-6501-5p hsa-miR-6504-3p hsa-miR-6506-5p hsa-miR-6508-5p
hsa-miR-651-5p hsa-miR-6513-3p hsa-miR-6514-5p hsa-miR-653-3p hsa-miR-653-5p hsa-miR-655-3p hsa-miR-656-3p hsa-miR-660-3p hsa-miR-661 hsa-miR-665 hsa-miR-668-5p hsa-miR-6720-3p hsa-miR-6729-3p hsa-miR-6732-3p hsa-miR-6733-5p hsa-miR-6736-3p hsa-miR-6739-5p hsa-miR-6741-3p hsa-miR-6742-3p hsa-miR-6747-3p hsa-miR-6749-3p hsa-miR-6751-3p hsa-miR-6755-3p hsa-miR-6756-3p hsa-miR-6758-5p
hsa-miR-6759-3p hsa-miR-6761-5p hsa-miR-6769b-3p hsa-miR-6770-5p hsa-miR-6776-3p hsa-miR-6777-3p hsa-miR-6778-3p hsa-miR-6778-5p hsa-miR-6779-5p hsa-miR-6780a-5p hsa-miR-6783-3p hsa-miR-6783-5p hsa-miR-6785-5p hsa-miR-6787-3p hsa-miR-6788-5p hsa-miR-6790-3p hsa-miR-6791-3p hsa-miR-6791-5p hsa-miR-6792-5p hsa-miR-6793-3p hsa-miR-6797-5p hsa-miR-6798-3p hsa-miR-6799-3p hsa-miR-6799-5p hsa-miR-6802-3p
hsa-miR-6807-5p hsa-miR-6809-5p hsa-miR-6813-5p hsa-miR-6814-5p hsa-miR-6821-3p hsa-miR-6823-3p hsa-miR-6825-5p hsa-miR-6826-3p hsa-miR-6826-5p hsa-miR-6829-3p hsa-miR-6829-5p hsa-miR-6832-5p hsa-miR-6838-5p hsa-miR-6839-3p hsa-miR-6841-3p hsa-miR-6843-3p hsa-miR-6847-5p hsa-miR-6848-3p hsa-miR-6849-3p hsa-miR-6851-5p hsa-miR-6852-5p hsa-miR-6856-5p hsa-miR-6858-3p hsa-miR-6858-5p hsa-miR-6859-5p
hsa-miR-6860 hsa-miR-6861-5p hsa-miR-6865-3p hsa-miR-6870-3p hsa-miR-6875-3p hsa-miR-6881-3p hsa-miR-6883-5p hsa-miR-6884-5p hsa-miR-6890-3p hsa-miR-6890-5p hsa-miR-6894-5p hsa-miR-7-1-3p hsa-miR-7-2-3p hsa-miR-7-5p hsa-miR-7106-5p hsa-miR-7107-5p hsa-miR-7111-3p hsa-miR-7151-3p hsa-miR-7152-5p hsa-miR-7155-3p hsa-miR-7159-3p hsa-miR-7159-5p hsa-miR-7160-5p hsa-miR-7162-3p hsa-miR-744-3p
hsa-miR-758-3p hsa-miR-760 hsa-miR-762 hsa-miR-764 hsa-miR-769-3p hsa-miR-7703 hsa-miR-7704 hsa-miR-7844-5p hsa-miR-7854-3p hsa-miR-7976 hsa-miR-7977 hsa-miR-8054 hsa-miR-8055 hsa-miR-8066 hsa-miR-8067 hsa-miR-8070 hsa-miR-8071 hsa-miR-8073 hsa-miR-8082 hsa-miR-8084 hsa-miR-8087 hsa-miR-874-3p hsa-miR-875-3p hsa-miR-877-3p hsa-miR-887-5p
hsa-miR-889-3p hsa-miR-891a-3p hsa-miR-891b hsa-miR-921 hsa-miR-92a-3p hsa-miR-92b-3p hsa-miR-93-3p hsa-miR-93-5p hsa-miR-939-3p hsa-miR-939-5p hsa-miR-942-5p hsa-miR-95-5p hsa-miR-98-5p hsa-miR-99a-5p
